Organism: Danio rerio
Source: Gene Ontology annotations
Aspect: biological process
Evidence codes: IBA biological aspect of ancestor; IEA electronic annotation

Genes annotated directly (1):
- cyp2u1 (cytochrome P450 family 2 subfamily U member 1): involved in, IBA

Genes annotated directly: involved in, IEA (11):
- cyp27a1.1 (cytochrome P450, family 27, subfamily A, polypeptide 1.1)
- cyp27a1.2 (cytochrome P450, family 27, subfamily A, polypeptide 1, gene 2)
- cyp27a1.4 (cytochrome P450, family 27, subfamily A, polypeptide 1, gene 4)
- cyp27a2 (cytochrome P450 family 27 subfamily A member 2)
- cyp27a3 (cytochrome P450 family 27 subfamily A member 3)
- cyp7a1 (cytochrome P450 family 7 subfamily A member 1)
- cyp7a1b (cytochrome P450, family 7, subfamily A, polypeptide 1b)
- cyp7b1 (cytochrome P450 family 7 subfamily B member 1)
- gba2 (glucosylceramidase beta 2)
- srd5a2b (steroid-5-alpha-reductase, alpha polypeptide 2b)
- zgc:136333 (zgc:136333)

Further genes annotated to more specific terms (49):
lipea, insig1, zgc:162608, hsd17b1, hsd17b2, lcat, cyp46a1.2, ch25hl1.2, hsd11b2, cyp21a2, hsd17b3, apoa1b, sdr42e1, rdh8b, ch25h, nsdhl, gc, cyp2r1, vip, apoa1a, cyp11a1.2, star2, fdxr, mvda, hsd3b1,
cyp11c1, sult1st2, hsd17b12b, star, sdr42e2, soat1, apoeb, gba1, hsd17b12a, apof, ch25hl1.1, fdx1b, cyp17a1, cyp39a1, msmo1, cyp46a1.3, si:ch1073-429i10.1, dhcr7, sqleb, fdft1, cyp46a1.5, lipeb, zgc:92275, zmp:0000001048

GO term: steroid metabolic process
The chemical reactions and pathways involving steroids, compounds with a 1,2,cyclopentanoperhydrophenanthrene nucleus.
Identifier: GO:0008202
Synonyms: steroid metabolism
Parent terms: is a lipid metabolic process
Child terms with annotated genes: steroid biosynthetic process (35); steroid catabolic process (4); bile acid metabolic process (3); C21-steroid hormone metabolic process (2); androgen metabolic process (3); estrogen metabolic process (6); glucocorticoid metabolic process (6); sterol metabolic process (32); vitamin D metabolic process (6)
